NR1I3 (nuclear receptor subfamily 1 group I member 3)
Homo sapiens, ChEA3 tissue library, colon

Content: genes co-expressed with the factor in samples of this tissue

Co-expressed genes (300):
CDHR4, HOGA1, SLC13A5, RP11-331G2.6, IGHVII-30-43, AC005176.2, DHODH, ZNF556, RP11-566K19.12, AC110926.4, ZNF665, SLC27A5, GEMIN6, RP11-153I24.5, KCNJ6, RP11-536C10.3, GRAMD4P3, RP11-570L14.1, CA5A, FUT8, AC111200.2, CTRC, SERPINA10, HNRNPA1P40, AC073065.3,
ZBTB8A, LRRC57, TRIM72, E2F3P2, RP1-34L19.1, XPNPEP3, PRSS27, ZNF490, ZNF8, TMEM192, CRX, C5AR2, ZNF554, AL136097.1, TRIM73, STAC2, LYRM4, ZNF347, RP11-208P4.1, FLG2, DIRAS2, TAF8, DNAAF1, ZNF850, ZNF70,
HMGB1P39, AC019109.1, ZNF793, AF111168.1, ZBTB8B, ZNF766, CEACAM22P, RP4-701O16.5, ZNF66, CFAP97D1, AS3MT, ARIH2OS, WDR31, MAB21L3, ASTN2, SYNPO2L, SVOP, LRMDA, C15orf40, AC008565.1, RIMS2, WDPCP, LDHBP1, RP11-804M7.1, HAMP,
GABPB2, CTD-2521M24.4, SKA1, SAG, MROH7, HELB, RP11-231P20.2, PCDH11Y, SLC35E3, HAP1, RPS6KA5, SLC36A2, ZNF843, RP1-296G17.3, RNFT2, NPFFR1, RNF115, RILPL2, PSMD9, RP11-124D2.7, RP11-586D19.1, PCSK5, IRGQ, ATXN3, RP11-624J6.2,
TMEM212, BTBD19, RP11-307A17.2, ZBTB25, ZNF26, GOLGA6L22, REXO1L1P, TSPAN10, ZNF90, ZNF506, TMEM45A, MYT1L, PCDHGA6, KCNG4, PACRGL, KPNA5, ZNF585B, RP11-1348G14.1, ZNF726, FAM153CP, RNF222, BOLL, MYLK3, MAS1, ZNF426,
BORCS8, RP11-47I22.4, ADAMTSL3, ANKLE2, C4orf36, SHISA9, TRIM41, ZNF383, NME7, AP1M1, ABCB5, METTL21A, TRUB2, RPS6P20, SEPTIN7P2, LIN28A, PGM5P2, NKAP, CCDC90B, SYT5, CCDC27, PRXL2C, ELMOD1, GTF2IP11, CYP3A43,
FAM221A, AFMID, ELOCP33, SPACA9, TBXA2R, CFAP54, C12orf76, KIAA1328, AGO3, INGX, CHST9, AL354828.1, CTC-539A10.7, CTC-281F24.3, CA5B, ZNF543, ZNF7, TCF23, YIPF4, SFT2D2, P2RX5-TAX1BP3, DNAJC5B, PNPT1, CCDC150, NEDD4,
RP11-270M14.1, ZNF527, ICA1L, IMPG2, CFAP74, TYRO3, ZNF283, ASB3, TRIM16L, ZNF713, ZNF567, SCAI, ATP9B, LRRC37A9P, RP11-10O17.1, RP11-310N16.1, ZNF382, KYNU, HTN3, MTO1, RPP14, ARL10, MAP1LC3C, ACBD7, HERC2P5,
GPR83, ZNF431, PCYT1B, HEMK1, CCDC158, GFOD2, WTIP, ABCA13, AC109486.1, RP11-820K3.3, HERC2P8, AC074019.2, FBXO48, ARHGAP42P4, MTFMT, MLANA, PKD1L2, SCLY, CNKSR3, ZNF620, KCNH6, CIMIP5, SKINT1L, RHBG, TMEM182,
LYRM7, PTGR2, DNTTIP2, MORC4, TMEM120B, PGBD4, RIPPLY3, CCDC122, CYSLTR1, DAND5, ZNF583, FEM1A, RAD51D, CCNB3P1, LA16C-431H6.6, CCDC157, MIR9-1HG, TRAPPC2, GTF2H2, C2orf81, XKR4, TARM1, SOD2, FAM228B, BLOC1S6,
SLC26A8, ODF2L, MTCO1P25, DNAL1, FBXW10, ZNF765, SCD5, PIPOX, RP11-354K4.1, IL40, CYP1A2, AC017081.1, AC017081.3, PCDHGA8, ZNF674, ZNF670-ZNF695, HNRNPA1P54, ZNF445, MTND2P12, IAPP, SLC19A4P, HHLA1, DRC8, SPMIP5, XXBAC-BCX105G6.12,
RPL29P25, ZNF639, METTL22, ZSCAN22, PDE6A, MAP3K15, FBXO43, DDX19A, TBC1D8B, GATD1, MPV17L, KCNA7, ACSM2B, HYPK, TMEM116, ATP6V0A2, ATP1B4, SLC4A5, FTO, SYT12, RP5-859M6.1, BRDT, SFI1, SPACA6, ARSG
